CD86 biosynthetic process (GO:0035781)
Homo sapiens, miEAA, GO Annotations indirect mature

microRNAs (2):
hsa-miR-192-5p, hsa-miR-215-5p
